# Renpenning syndrome

Organism: Rattus norvegicus
Source: Rat Genome Database disease ontology annotations
Evidence codes: ISO sequence orthology; ISS sequence or structural similarity

An intellectual disability that is characterized by small head size (microcephaly), long narrow face, short stature, small testes, and intellectual deficit which follows X-linked inheritance and presents most often in males.

Genes annotated directly (1):
- Pqbp1 (polyglutamine binding protein 1): ISO from OMIM; ISO from ClinVar PMID:14634649; ISO from CTD PMID:15024694; 1 more

Identifier: DOID:0060179
Synonyms: Golabi-Ito-Hall syndrome; Hamel Cerebropalatocardiac Syndrome; MRX55; MRXS3; MRXS8; Porteous Syndrome
Parent terms: is a syndromic X-linked intellectual disability; is a X-linked recessive disease; is a cerebral palsy
